Organism: Mus musculus
Source: miEAA, GO Annotations indirect mature

microRNAs (9):
mmu-miR-136-5p, mmu-miR-1903, mmu-miR-193a-3p, mmu-miR-193b-3p, mmu-miR-1941-5p, mmu-miR-3969, mmu-miR-466f-3p, mmu-miR-467f, mmu-miR-669m-3p

microRNA set: N-terminal protein amino acid modification (GO:0031365)
